Transcription factor: ELF5 (E74 like ETS transcription factor 5)
Species: Homo sapiens
Database: ChEA3 tissue library, urinary
Content: genes co-expressed with the factor in samples of this tissue

Co-expressed genes (300):
RANBP3L, FXYD4, SLC14A2, SLC4A11, AQP2, PTGS1, SLC6A12, PRSS35, CAMK1G, LPIN2, AGFG2, DEFB132, AFAP1L2, RARB, KCNS2, IGFBP5, SLC7A10, DPT, PKD2, C14orf132, PLXNA4, PFKFB3, LOXL4, CA8, COL4A4,
LGI2, RASAL1, S1PR3, LIX1, RDH10, LTBP1, DEFB125, GNA14, KCNK3, DEFB127, PRELP, PDE8B, ADH1B, EDDM3A, HSPA2, EDNRB, SCARA3, NIPAL3, CLU, ERMP1, COBLL1, KCNK2, SORT1, MFSD6L, NEBL,
CCNP, SEMA4A, TPD52L1, RP4-725G10.4, OLFM1, APH1B, POU3F4, MAL, ASAH1, SASH1, KIAA1217, SLC16A5, NAPEPLD, MPPED2, TIMP3, MOXD1, FMOD, SCIN, UNC93A, BGN, FGL2, SESN3, HS6ST1, LYRM9, PXYLP1,
PAX8, HIP1, AIF1L, MUC15, NPY1R, MECOM, EDN3, DEGS2, COL4A3, FAM20A, PDGFRA, OTULINL, FAM197Y4, TGFBR3, RIPOR3, NRIP2, SCCPDH, THSD7A, VAV3, CLMN, RASL11B, KAZN, TMX4, RAB5B, S100A4,
SYK, ADD1, NTN4, TRIB2, CD164, GPRC5B, HPSE2, MATN2, TNS3, CLDN19, TCF21, NXPE2, SLC44A2, LHFPL3, SYNE2, SPATA13, ANGPT1, MTMR10, MAN1A1, TBC1D9, TMEM45B, GPER1, DACH2, ARMCX2, PCMTD2,
SUSD4, MAGEE2, SOX13, TRIM2, TSPYL5, ATP12A, LRBA, ADAM22, MST1L, PTPN3, GSTM3, NBR1, SLC44A1, ARG2, GCNT3, RNF144A, CGN, ATRNL1, PRKAR1A, RECQL5, ADCY6, PLEKHH2, RAPGEF3, SMIM3, SULT1E1,
GRB7, HTR3D, ALX1, EXTL1, TMTC2, SPTLC2, MYO3B, C6orf89, GAS2L2, MPP7, PRRG4, ZDHHC3, C11orf16, FREM1, AKR1B1, TCIM, MUC1, RBL2, TSC22D1, TNC, MYZAP, DCN, FAM107B, RERG, TIA1,
ST6GAL1, DOC2B, SIM1, PLA2G4A, HTR2B, FBLN5, AKR1C1, SNX1, ITIH5, SUSD1, SECISBP2L, ITM2B, ILDR1, TGOLN2, FRY, CTDSP2, TWSG1, DDIT4L, BMPR1B, ATP9A, SH3BGRL2, FGFR2, CCNG2, NBEAL2, SLC24A1,
FRAS1, DNAAF9, PCDH18, CD9, SCARB2, PALS1, NDRG2, EFCAB14, ZFP3, SPTBN2, BMF, REEP5, CIB4, PDK4, SLC35E2B, MST1P2, CYP1B1, PAQR8, GRAMD2B, SETBP1, SLC44A4, CD46, ZNF69, HOXB3, ZNF704,
ENPP5, RCOR3, CDS1, GAB1, RGL2, SMIM5, YPEL5, IRF5, TBC1D5, TBX2, CTDSPL, LMBRD1, IFNA14, TBC1D16, CDK19, ERBB2, GNAI1, ARHGEF12, EYA4, MTURN, MGP, PLCXD3, LUM, WNT9B, NYNRIN,
TMEM119, ARSD, TLR5, ZNF132, NFAT5, MYLKP1, CAPN6, TXNIP, SLC17A5, MYO6, SLC48A1, NCOA1, SCNN1G, ANO6, FCGBP, PLEKHH1, PKHD1, ZNF10, MAPK10, NUDT4, ATRN, GTF2I, CAB39L, TMEM106B, KLRG2,
TEX26, DOCK1, SVOPL, MRPS6, RNF150, GUCY1A1, AVPR2, DAAM2, IFT80, EZH1, ARRDC3, ABLIM1, PCMTD1, SLCO3A1, HSPB2, CD34, CDH1, OR7E102P, NOX3, PLPP1, RP11-782E2.2, RALGPS1, BCL6, PLXNB1, POLR2M
